GCLM (Homo sapiens): relations recorded in curated interaction databases

GCLM interacts with AAR2 (BioGRID) [PMID 28515276]; ARF6 (IntAct) [PMID 17353931]; CALM1 (BioGRID) [PMID 21988832]; CALM2 (IntAct/BioGRID) [PMID 21988832]; CALM3 (BioGRID) [PMID 21988832]; CCNF (BioGRID) [PMID 36114006]; CFTR (IntAct) [PMID 35156780]; CPNE3 (BioGRID) [PMID 26344197]; CUL3 (IntAct/BioGRID) [PMID 21145461]; DNA2 (IntAct/BioGRID) [PMID 28514442]; EFTUD2 (BioGRID) [PMID 28515276]; EGFR (BioGRID) [PMID 24797263]; EGLN3 (BioGRID) [PMID 26972000]; EPB41L5 (BioGRID) [PMID 33961781]; EZH2 (BioGRID) [PMID 36517590]; F2 (BIND) [PMID 1856869]; FTSJ1 (IntAct) [PMID 17353931]; GCLC (IntAct/BioGRID) [PMID 9675072, 9841880, 26344197, 28514442, 33961781]; GLRX3 (BioGRID) [PMID 22863883]; GNAI2 (BioGRID) [PMID 22863883]; HSCB (IntAct/BioGRID) [PMID 28380382]; IMMP2L (IntAct/BioGRID) [PMID 31617661]; IRF7 (IntAct/BioGRID) [PMID 21988832]; LRRK2 (IntAct) [PMID 31046837]; MCC (IntAct) [PMID 17353931].
GCLM interacts with NAGK (BioGRID) [PMID 22863883]; NIN (BioGRID) [PMID 28718761]; NR2C2 (BioGRID) [PMID 30463901]; OPTN (BioGRID) [PMID 33545068]; OSGIN1 (IntAct/BioGRID) [PMID 32296183]; OTUB1 (IntAct/BioGRID) [PMID 26752685]; PARP12 (IntAct/BioGRID) [PMID 28514442, 33961781]; PCBP3 (BioGRID) [PMID 33961781]; PHLDA3 (IntAct) [PMID 17353931]; PI4KA (BioGRID) [PMID 33961781]; PIH1D1 (BioGRID) [PMID 28515276]; PLAUR (IntAct/BioGRID) [PMID 26186194, 28514442]; PLEKHA4 (BioGRID) [PMID 31091453]; PRKCA (IntAct/BioGRID) [PMID 28514442, 33961781]; RAF1 (BioGRID) [PMID 36244648]; RNF7 (BioGRID) [PMID 33961781]; RPN2 (BioGRID) [PMID 36168628]; RPS6KA1 (BioGRID) [PMID 31678930]; RRP1B (IntAct) [PMID 20926688]; SDF2L1 (BioGRID) [PMID 33961781]; SEMA4C (BioGRID) [PMID 33961781]; SORD (BioGRID) [PMID 22939629]; STOX1 (IntAct/BioGRID) [PMID 21988832]; TIPARP (BioGRID) [PMID 35439318]; TNFRSF14 (IntAct) [PMID 17353931].
GCLM interacts with TRIM14 (BioGRID) [PMID 29053956]; TRIM67 (BioGRID) [PMID 36215168]; TRPV5 (IntAct/BioGRID) [PMID 26186194, 28514442]; UROS (IntAct/BioGRID) [PMID 26186194, 28514442, 33961781]; WDR5 (BioGRID) [PMID 33022573]; WIF1 (BioGRID) [PMID 33961781]; ZNG1A (IntAct) [PMID 17353931].
GCLM is in a complex with GCLC (IntAct/CORUM) [PMID 9675072, 9841880, 14681455, 21657237].